RNA processing (GO:0006396)
Caenorhabditis elegans, WormEnrichr library GO Biological Process AutoRIF

Set type: genes linked to the term through PubMed papers that mention both

Genes (86):
toca-1 mex-3 map-2 teg-1 daf-15 daf-16 inx-1 hrde-1 lin-14 gld-4 wve-1 fbn-1 rnst-2 toca-2 vig-1 rme-1 snx-3 lin-28 cpl-1 lin-32 asm-3 sex-1 pgp-1 mrpl-36 ain-1
ser-5 skn-1 sym-3 daf-12 pro-2 unc-44 rrf-1 him-6 dlk-1 fasn-1 rtcb-1 sym-4 chk-1 wrn-1 cyl-1 emb-4 par-6 dhc-1 lin-42 mrp-1 puf-8 sfa-1 cgh-1 grh-1 tgn-38
fbf-2 drh-1 alg-1 fbf-1 pod-2 msp-152 ced-3 atl-1 smu-2 sydn-1 mut-16 rme-2 ssup-72 pkc-3 gld-1 smo-1 unc-52 ccz-1 sig-7 parn-1 rsks-1 glr-1 rrp-8 fog-1 ptl-1
cep-1 ain-2 wago-4 xpf-1 sbt-1 pha-4 mec-8 fog-3 disl-2 pmk-1 cdc-42
